Organism: Danio rerio
Source: Gene Ontology annotations
Aspect: biological process
Evidence codes: IBA biological aspect of ancestor

Genes annotated directly (2):
- nppa (natriuretic peptide A): involved in, IBA
- nppb (natriuretic peptide B): involved in, IBA

Further genes annotated to more specific terms (1):
- adrb3a (adrenoceptor beta 3a)

GO term: negative regulation of systemic arterial blood pressure
The process that reduces the force with which blood travels through the systemic arterial circulatory system.
Identifier: GO:0003085
Parent terms: is a negative regulation of blood pressure; part of regulation of systemic arterial blood pressure
Child terms with annotated genes: norepinephrine-epinephrine-mediated vasodilation involved in regulation of systemic arterial blood pressure (1)
